Organism: Homo sapiens
Source: Rat Genome Database disease ontology annotations
Evidence codes: IAGP association of genotype and phenotype

Genes annotated directly (2):
- ADGRG2 (adhesion G protein-coupled receptor G2): IAGP from ClinVar PMID:25741868
- CFTR (CF transmembrane conductance regulator): IAGP from OMIM; IAGP from ClinVar PMID:10077727; IAGP from ClinVar PMID:10094564; 115 more

Disease: autosomal recessive congenital bilateral absence of vas deferens
A congenital bilateral absence of vas deferens that has material basis in homozygous or compound heterozygous mutation in the CFTR gene on chromosome 7q31.2.
Identifier: DOID:0111864
Synonyms: congenital bilateral aplasia of vas deferens from CFTR mutation
Parent terms: is a autosomal recessive disease; is a congenital bilateral absence of vas deferens
